Organism: Bos taurus
Source: Gene Ontology annotations
Aspect: biological process
Evidence codes: IBA biological aspect of ancestor; IEA electronic annotation

Genes annotated directly (3):
- TBC1D25 (TBC1 domain family member 25): involved in, IBA
- TECPR1 (tectonin beta-propeller repeat containing 1): involved in, IEA
- CLN3 (CLN3 lysosomal/endosomal transmembrane protein, battenin): involved in, IEA

Further genes annotated to more specific terms (8):
ADRB2 CALCOCO2 CLEC16A FYCO1 PHF23 SMCR8 TMEM39A UBQLN4

GO term: regulation of autophagosome maturation
Any process that modulates the frequency, rate or extent of autophagosome maturation.
Identifier: GO:1901096
Synonyms: regulation of autophagic vacuole fusion; regulation of autophagosome fusion
Parent terms: is a regulation of macroautophagy; is a regulation of organelle organization; is a regulation of protein-containing complex disassembly
Regulates: regulates autophagosome maturation
Child terms with annotated genes: negative regulation of autophagosome maturation (4); positive regulation of autophagosome maturation (4)
